Organism: Caenorhabditis elegans
Source: Alliance of Genome Resources curated wild-type expression

Genes expressed here (4):
- cho-1 (High-affinity choline transporter 1): (Nematoda Life Stage, in situ reporter) PMID:26705699
- eat-4 (Major facilitator superfamily (MFS) profile domain-containing protein;putative vesicular glutamate transporter eat-4): (Nematoda Life Stage, in situ reporter) PMID:33378642; (L4 larva Ce, in situ reporter) PMID:19154732; 1 more
- unc-17 (Vesicular acetylcholine transporter unc-17): (Nematoda Life Stage, in situ reporter) PMID:26705699
- mab-5 (Homeobox protein mab-5): (Nematoda Life Stage, immunohistochemistry) PMID:8103754

Structure: PVV
Neuron class of one male-specific motor neuron, ventral cord.
Identifier: WBbt:0004068
Parent terms: is a interneuron; is a preanal ganglion neuron; is a male-specific anatomical entity
